# Barx1 (BarH-like homeobox 1)

Organism: Mus musculus
Source: TFLink, small- and large-scale evidence

Targets (8):
Aknad1, Crygf, Esr1, Frat2, Gm20715, Pgk1, Synpo, Usp1
